Organism: Homo sapiens
Source: Harmonizome dataset GO Molecular Function Annotations 2025
Set type: molecular function
Association: gene-molecular function associations from curated gene annotations
Measurement: association by literature curation

Genes (144):
- ACE (angiotensin I converting enzyme)
- ADA2 (adenosine deaminase 2)
- ADM (adrenomedullin)
- AGTR1 (angiotensin II receptor type 1)
- APP (amyloid beta precursor protein)
- ARHGEF1 (Rho guanine nucleotide exchange factor 1)
- ARHGEF11 (Rho guanine nucleotide exchange factor 11)
- ARHGEF12 (Rho guanine nucleotide exchange factor 12)
- ARR3 (arrestin 3)
- ARRB1 (arrestin beta 1)
- ARRB2 (arrestin beta 2)
- BAMBI (BMP and activin membrane bound inhibitor)
- BBS1 (Bardet-Biedl syndrome 1)
- BICD1 (BICD cargo adaptor 1)
- C1QBP (complement C1q binding protein)
- C1QTNF1 (C1q and TNF related 1)
- CALCA (calcitonin related polypeptide alpha)
- CALCB (calcitonin related polypeptide beta)
- CCDC88C (coiled-coil and HOOK domain protein 88C)
- CCL19 (C-C motif chemokine ligand 19)
- CCL21 (C-C motif chemokine ligand 21)
- CCL25 (C-C motif chemokine ligand 25)
- CCL5 (C-C motif chemokine ligand 5)
- CCRL2 (C-C motif chemokine receptor like 2)
- CORT (cortistatin)
- CXCL12 (C-X-C motif chemokine ligand 12)
- DNAJA1 (DnaJ heat shock protein family (Hsp40) member A1)
- DNAJC14 (DnaJ heat shock protein family (Hsp40) member C14)
- DVL1 (dishevelled segment polarity protein 1)
- DVL2 (dishevelled segment polarity protein 2)
- DVL3 (dishevelled segment polarity protein 3)
- FCN1 (ficolin 1)
- FLNA (filamin A)
- FPR1 (formyl peptide receptor 1)
- FYN (FYN proto-oncogene, Src family tyrosine kinase)
- FZD1 (frizzled class receptor 1)
- FZD7 (frizzled class receptor 7)
- GCG (glucagon)
- GHRL (ghrelin and obestatin prepropeptide)
- GNA11 (G protein subunit alpha 11)
- GNA14 (G protein subunit alpha 14)
- GNA15 (G protein subunit alpha 15)
- GNAI1 (G protein subunit alpha i1)
- GNAI2 (G protein subunit alpha i2)
- GNAI3 (G protein subunit alpha i3)
- GNAL (G protein subunit alpha L)
- GNAO1 (G protein subunit alpha o1)
- GNAQ (G protein subunit alpha q)
- GNAT1 (G protein subunit alpha transducin 1)
- GNAT2 (G protein subunit alpha transducin 2)
- GNAT3 (G protein subunit alpha transducin 3)
- GNAZ (G protein subunit alpha z)
- GPHA2 (glycoprotein hormone subunit alpha 2)
- GPHB5 (glycoprotein hormone subunit beta 5)
- GPR15LG (G protein-coupled receptor 15 ligand)
- GPRASP2 (G protein-coupled receptor associated sorting protein 2)
- GPRC5B (G protein-coupled receptor class C group 5 member B)
- GRK2 (G protein-coupled receptor kinase 2)
- GRK3 (G protein-coupled receptor kinase 3)
- HBA1 (hemoglobin subunit alpha 1)
- HOMER1 (homer scaffold protein 1)
- HOMER2 (homer scaffold protein 2)
- HOMER3 (homer scaffold protein 3)
- HSPA1A (heat shock protein family A (Hsp70) member 1A)
- HSPA1B (heat shock protein family A (Hsp70) member 1B)
- HSPA8 (heat shock protein family A (Hsp70) member 8)
- INSL5 (insulin like 5)
- ITGB4 (integrin subunit beta 4)
- LRP6 (LDL receptor related protein 6)
- MARCO (macrophage receptor with collagenous structure)
- MRLN (myoregulin)
- MYOC (myocilin)
- NDP (norrin cystine knot growth factor NDP)
- NPB (neuropeptide B)
- NPFF (neuropeptide FF-amide peptide precursor)
- NPPA (natriuretic peptide A)
- NPW (neuropeptide W)
- NTS (neurotensin)
- OXT (oxytocin/neurophysin I prepropeptide)
- PACRG (parkin coregulated)
- PDCD6IP (programmed cell death 6 interacting protein)
- PDYN (prodynorphin)
- PENK (proenkephalin)
- PHB1 (prohibitin 1)
- PICK1 (protein interacting with PRKCA 1)
- PNOC (prepronociceptin)
- POMC (proopiomelanocortin)
- PPY (pancreatic polypeptide)
- PRKN (parkin RBR E3 ubiquitin protein ligase)
- PROK2 (prokineticin 2)
- PSMC5 (proteasome 26S subunit, ATPase 5)
- PTCH1 (patched 1)
- PTCH2 (patched 2)
- PTRH2 (peptidyl-tRNA hydrolase 2)
- PYY (peptide YY)
- REEP1 (receptor accessory protein 1)
- REEP2 (receptor accessory protein 2)
- RLN3 (relaxin 3)
- RNF43 (ring finger protein 43)
- RNF7 (ring finger protein 7)
- RSPO1 (R-spondin 1)
- RSPO3 (R-spondin 3)
- RTP1 (receptor transporter protein 1)
- RTP2 (receptor transporter protein 2)
- RTP3 (receptor transporter protein 3)
- RTP4 (receptor transporter protein 4)
- RTP5 (receptor transporter protein 5 (putative))
- RYK (receptor like tyrosine kinase)
- S100A14 (S100 calcium binding protein A14)
- S1PR1 (sphingosine-1-phosphate receptor 1)
- S1PR2 (sphingosine-1-phosphate receptor 2)
- SAA2 (serum amyloid A2)
- SCT (secretin)
- SDCBP (syndecan binding protein)
- SFRP1 (secreted frizzled related protein 1)
- STUB1 (STIP1 homology and U-box containing protein 1)
- TAFA5 (TAFA chemokine like family member 5)
- TUB (TUB bipartite transcription factor)
- TULP3 (TUB like protein 3)
- USP20 (ubiquitin specific peptidase 20)
- USP33 (ubiquitin specific peptidase 33)
- USP4 (ubiquitin specific peptidase 4)
- UTS2B (urotensin 2B)
- WNT1 (Wnt family member 1)
- WNT10A (Wnt family member 10A)
- WNT10B (Wnt family member 10B)
- WNT11 (Wnt family member 11)
- WNT16 (Wnt family member 16)
- WNT2 (Wnt family member 2)
- WNT2B (Wnt family member 2B)
- WNT3 (Wnt family member 3)
- WNT3A (Wnt family member 3A)
- WNT4 (Wnt family member 4)
- WNT5A (Wnt family member 5A)
- WNT5B (Wnt family member 5B)
- WNT6 (Wnt family member 6)
- WNT7A (Wnt family member 7A)
- WNT7B (Wnt family member 7B)
- WNT8A (Wnt family member 8A)
- WNT8B (Wnt family member 8B)
- WNT9A (Wnt family member 9A)
- WNT9B (Wnt family member 9B)
- XCL1 (X-C motif chemokine ligand 1)
- ZNRF3 (zinc and ring finger 3)

Set: G protein-coupled receptor binding
Link: http://amigo.geneontology.org/amigo/term/GO:0001664
